GNF-PF-5134
Homo sapiens, Probes & Drugs

Targets (17):
- AMPC: biochemical pActivity 5.35
- FBXO3 (F-box protein 3): biochemical pActivity 5.15
- FFP: biochemical pActivity 4.5
- GAA (alpha glucosidase): biochemical pActivity 4.3
- HTT (huntingtin): biochemical pActivity 4.9
- KDM4E (lysine demethylase 4E): biochemical pActivity 5.05
- KMT2A (lysine methyltransferase 2A): biochemical pActivity 4.43
- LMNA (lamin A/C): biochemical pActivity 5.15
- MAPT (microtubule associated protein tau): biochemical pActivity 5.07
- MCL1 (MCL1 apoptosis regulator, BCL2 family member): biochemical pActivity 5.04
- MEN1 (menin 1): biochemical pActivity 4.43
- MPI (mannose phosphate isomerase): biochemical pActivity 4.86
- PHKA2 (phosphorylase kinase regulatory subunit alpha 2): biochemical pActivity 4.55
- POLB (DNA polymerase beta): biochemical pActivity 4.1
- RORC (RAR related orphan receptor C): biochemical pActivity 4.45
- TGR: biochemical pActivity 4.45
- THRB (thyroid hormone receptor beta): biochemical pActivity 4.38
